# KLC2

Organism: Homo sapiens
Source: miEAA, miRTarBase mature

microRNAs (38):
- hsa-miR-1233-5p
- hsa-miR-1247-5p
- hsa-miR-125b-5p
- hsa-miR-1273h-5p
- hsa-miR-1343-3p
- hsa-miR-149-3p
- hsa-miR-15a-5p
- hsa-miR-15b-5p
- hsa-miR-16-5p
- hsa-miR-184
- hsa-miR-195-5p
- hsa-miR-30b-3p
- hsa-miR-30c-5p
- hsa-miR-331-3p
- hsa-miR-3689a-3p
- hsa-miR-3689b-3p
- hsa-miR-3689c
- hsa-miR-3936
- hsa-miR-4640-5p
- hsa-miR-4726-5p
- hsa-miR-4728-5p
- hsa-miR-484
- hsa-miR-6508-3p
- hsa-miR-6742-3p
- hsa-miR-6778-5p
- hsa-miR-6779-5p
- hsa-miR-6780a-5p
- hsa-miR-6783-3p
- hsa-miR-6785-5p
- hsa-miR-6786-5p
- hsa-miR-6799-5p
- hsa-miR-6825-5p
- hsa-miR-6852-5p
- hsa-miR-6883-5p
- hsa-miR-7106-5p
- hsa-miR-7154-3p
- hsa-miR-92a-3p
- hsa-miR-939-3p
